Organism: Mus musculus
Source: Enrichr library MGI Mammalian Phenotype 2017
Set type: genes associated with a phenotype

Genes (15):
- Fgfr2 (fibroblast growth factor receptor 2)
- Tmem248 (transmembrane protein 248)
- Rfx6 (regulatory factor X, 6)
- Cftr (CF transmembrane conductance regulator)
- Plvap (plasmalemma vesicle associated protein)
- Prox1 (prospero homeobox 1)
- Hlx (H2.0-like homeobox)
- Arl3 (ADP-ribosylation factor-like 3)
- Egfr (epidermal growth factor receptor)
- Tle3 (transducin-like enhancer of split 3)
- Pdx1 (pancreatic and duodenal homeobox 1)
- Ift88 (intraflagellar transport 88)
- Fbxl20 (F-box and leucine-rich repeat protein 20)
- Tk1 (thymidine kinase 1)
- Pdpk1 (3-phosphoinositide dependent protein kinase 1)

Gene set: MP:0004247 small pancreas
